CX-1
Homo sapiens, Harmonizome dataset Klijn et al., Nat. Biotechnol., 2015 Cell Line Gene Expression Profiles

Human colon adenocarcinoma cell line; established from the tumor tissue of a 44-year-old woman with well-differentiated colon adenocarcinoma in 1984; cell line is a subclone of cell line HT-29. (BRENDA Tissue and Enzyme Source Ontology, BTO_0002440)

Set type: cell line
Association: gene-cell line associations by differential expression of gene across cell lines
Measurement: gene expression by RNA-seq

High expression (1636):
MRPL45P2 RP9 GJC2 MOB2 SIGIRR DNAJC17 EPS8L1 DYNLT4 DHRS11 HSBP1L1 PPM1N CHRAC1 GALE PHLDA2 NT5C NME7 UQCC3 TRPT1 UPF2 TSSC4 SYS1-DBNDD2 TAF10 BBLN SNRPA WDR74
CCDC59 DBNDD2 MRPS15 RHBDF1 GET4 CEBPG PSMG2 SLC67A1 CATSPERH TMEM160 ADAP1 IRF3 ZNF524 C19orf33 CLMB CZIB TNFRSF12A TRIB3 RASSF7 TRNP1 TNIP2 AARSD1 LIMS2 COX19 VASP
ECI1 YIF1B LGALS4 WDR45 CARS1 PAM16 FAAP20 APRT UBXN1 EDF1 TMEM222 ENKD1 TP53I13 TANK SNORA64 ZNF579 CAPN12 PPP1R15A PTPRH ZNHIT3 CHMP2A EXOSC5 NDUFA3 PLAAT3 MPHOSPH10
RSL24D1 TMEM18 C15orf40 MIR3682 ZFAND2B TGIF1 NOP53 TMEM216 TMEM179B ANXA2R RPL18 TRA2A LENG1 SLC23A3 HSCB CASKIN1 TRAPPC6A DGUOK RDM1 ATP5IF1 SMG9 PPCDC CFAP36 ABITRAM TMEM54
TIMM8B MRPL38 MRPL23 CEBPB EXOSC1 TMEM223 MNS1 SURF2 EIPR1 BBC3 SERF2 C19orf73 IFT20 COX8A UBE2M ZNF865 C17orf75 PSMG4 HRAS ZNF888 ZNHIT2 MIR1282 CEBPZOS SMIM26 ZNF593
ALKBH6 OXLD1 TMUB1 HOXB9 DDIT3 CYP3A5 LOC100288778 RHEB USP50 C1orf35 KRCC1 INO80B-WBP1 NAPRT NAPA PVR ATP5F1D PNPLA2 SERF2-C15ORF63 IRF2BP1 POC5 MRPS26 SLC41A3 NUDT4 FIZ1 NDUFAF2
C2orf68 BAIAP2-DT ZFP36 THG1L ENOPH1 MRPL40 SLC43A1 EIF3J NOP10 POLR2J CYBA RAB4B ETFB PSENEN INAFM1 FKBP2 PFDN2 SEC11A RPL13 CYSTM1 ELP5 DNAJC7 INO80B MYG1 CHAC1
TIMM17B POLR2G SDHAF1 TAF15 NR1D1 PNRC2 RSPH1 SARS2 PSMG3 MPG MIR4647 INPP1 COPRS VPS37C MMEL1 EMC6 RP9P ZNF195 EIF5B RPL13A SNHG15 ATP6V1B1 CCDC32 SELENOH BLOC1S1-RDH5
MRPL12 CCDC73 BUD31 SNHG1 ZNF511 GATAD1 MRPL58 RPL23 MRPS5 AXIN1 UTP6 KLC4 TRNAU1AP BLOC1S1 MIX23 KRT10 TMEM141 TMSB10 MRPL17 DHRS12 ESRRA CCDC12 DGCR6L EWSR1 TMEM191A
SPRED2 EIF1 COMT HSPBP1 SNORA25 CALML4 C19orf48P CIAO2B FLJ45513 GNB1L UQCR10 YAE1 TRAPPC2B MACROD1 MRPL45 CWC15 AIMP1 TAF12 SERTAD1 PRH1 NFKBIB LACTB2 MRPL57 GGNBP2 IDNK
LINC00910 DTD1 CPSF4L TSLIG3C DUS1L MRPL27 RPL27A GTF3A RPL24 COQ4 COX5B ARVCF MED8 BNIP1 CTBP1-AS PIH1D1 ARHGEF1 EFNA2 PCGF1 MIR4750 HMBS ETV2 GCHFR CIRSR DPH6
CTDSP1 NUDT4B SIRT7 CD55 TST PTRHD1 HDDC3 RBCK1 PIERCE2 CCDC34 NECTIN2 ECHS1 SMIM22 HES1 LIN37 RPS19 CNOT3 SH3BGRL3 CTBP1 PSMD13 ZNF628 RAB4B-EGLN2 ZNF169 MAGOH COA5
TSPO SMOX TMEM80 PCGF2 ASCC2 EIF3H EMC4 NAA20 VAPA SLC35F2 PSMB3 ERF ANAPC16 TMEM126B SUCLG1 WBP4 SLC67A1-AS ATF3 NOPCHAP1 UBE2D4 MIR4721 SLC44A4 MYO18A OVGP1 ACP1
YDJC RTN4R CNKSR1 PBDC1 NDUFB9 MRPL41 PPP1R35 SCAND2P METRNL CSTPP1 CRYBB2P1 METTL26 SNORD89 CISD3 BICDL3P CEP95 TATDN1 TIMM23 NIFK-AS1 COX17 MRPL22 MIR4761 PPDPF ESAM STX18
RAP1GAP PPP1R7 OTUB1 C11ORF48 SNORA31 ATP1B1 BET1L MPLKIP HDHD3 OCIAD2 XRCC1 JOSD2 LSM5 POLR2H TRAF4 MRPL28 HINT2 MTIF3 BCL7B GATD1 C8orf76 ERVK3-1 LMO4 TSPAN1 ECH1
RBMX2 KANSL1-AS1 PEX10 MRM1 PRRG2 SAP18 ACOT13 ZNF321P RPS11 RNPEPL1 MTHFS CARD9 RDH14 SNRPD2 SERTAD3 BLOC1S3 TOLLIP-DT KRTCAP3 ZNF513 LOC644794 RHCE MRTO4 GGCT SIAH1 IFT43
CCDC106 TRMT112 SNRNP35 DDX19B EIF1AX EIF4EBP3 XRCC4 LYPLAL1 DHRS7B POLR2I PUSL1 MT-TP ZNF428 ANAPC15 BRI3 ARRDC2 TRMT2A PSMC3IP PIBF1 FANCL NAT9 ASNS PSPH CYTH2 RFNG
ST20-MTHFS PAXX GPT2 KRT10-AS1 JUNB ZMAT5 MRPS31 IER2 DGCR11 CORO1B MRPL2 RPAIN CHST5 METTL5 EGLN2 RAB20 PPCS PHPT1 LOC729737 UPF3B NDUFAF7 RPP38 RBM41 TOMM40 STARD10
NT5C1B-RDH14 AUP1 EMC10 MPV17 NXT1 RHOT1 ENTPD6 SYF2 CFAP298 ZNF787 NIFK IRF7 AATF TSEN34 PTCD1 NSRP1 C19orf25 GAS5-AS1 EIF3J-DT IAH1 C17orf58 MCRIP2 GTF2A2 ZNF547 AGPAT2
RBM42 PDCD5 DNLZ ARHGAP23 EFNB1 ARL6IP4 CHRNE SPAG16 TMEM219 SLC16A5 LITATS1 DPY30 PAQR5 TSG101 CDK7 FBXW4 DMAC2 RRAS PLK3 TXNDC12 SULT2B1 CIMIP2A PARL SIRAL1 DLGAP1-AS2
USE1 YIF1A PIGZ CHMP4B RPLP2 KDELR1 SNUPN PTPMT1 USF2 TPRKB ZNF830 TSPAN3 NT5C3A ROMO1 GTPBP2 FMC1 CCDC120 PYCARD GEMIN7 DUSP8 NR1H3 KCMF1 LBX2-AS1 SLC35A1 PGLS
NDUFV2 MUC3B EPB41L4A-AS1 SNRPF PEX11G LOC100129534 ZFAS1 POLD4 TAF1D GPD1 PEX14 ISOC2 UFM1 PRKCZ ZNF816-ZNF321P PABPC1L ZFPL1 FCGRT MUC3A POLR1D MT-TK NAPA-AS1 TNK2 LARP7 SLC1A5
MRPL10 FIBP SAMD10 NADSYN1 TVP23A ACP6 VSIG10L SMIM15 AKTIP SERPINF2 LRTOMT UXT COMTD1 NDUFA7 MRPL1 FAM174C MYL12B NDUFB10 FRA10AC1 TAS2R20 IGBP1 NLE1 RPL28 PRMT1 SRRM5
MITD1 PPA1 COA8 RIBC1 SCYL1 RAB25 RAD9A PEX16 NFKBIL1 FAU SPATA6L SPDYA TEN1 ITPA DNAJC19 MTRFR NSMCE2 RPS19BP1 ARMC7 MRPS9 SLC75A1 PRPF31 RNASET2 MED25 HPCA
ATP5ME SNRPB NUDT14 ZSCAN16 RPS24 PTGES2 BANF1 ATP5PD UQCRQ TNFSF12-TNFSF13 PIH1D2 PYCARD-AS1 TMEM184A LRRC37B NUTF2 BTNL9 NFYC RALY DCPS UBALD2 NAA60 HEBP2 ADPRM THUMPD2 LRRC56
SRP14 HDAC8 RAPSN PLIN4 GPS2 TXNRD2 DLEC1 NOSTRIN INPP5K CATSPER2 SLC25A1 ZHX1-C8orf76 HSPBAP1 PAFAH1B3 SLC2A1-DT THYN1 ARRDC4 TIMM44 PDCD2L SPG21 DYNLRB1 RAD51L3-RFFL TMC4 C22orf39 STRN4
RNF25 MRPL16 SNORD42A MUC12 TRIM54 NBR2 C2orf15 MIA-RAB4B RGS2 IFT46 EXOSC8 COX6A1 TEN1-CDK3 MED29 TAF9 ZNF408 EMC7 STX8 HNRNPL KLF5 ZNHIT1 LOC727896 FOSB WDR13 FBXO46
EIF3I MRPL54 GDF15 EIF2A OARD1 RRP9 ERAL1 ZFYVE19 FER1L4 RNF181 NOP58 MRPL48 LENG9 RPP21 ARFIP2 CIB1 NME2 PEMT DNAJB12 DLGAP1-AS1 HOXB7 SLC37A4 COX4I1 FOS NPIPB11
KANSL1L SLC4A5 HOXA5 GRTP1 CIAO3 TMA7 ACSM3 EPN1 AKT1S1 LOC100506860 MZT2B NAA10 PYGB PARK7 TADA2A STX5 RPL35 NOX1 LOC100506518 GSTK1 LSMEM2 DENND2D LTBR TSPAN15 KGD4
PDAP1 ZNF226 HYPK THAP9-AS1 SDHD PTPN2 NDUFA2 GTPBP6 ATP5MG ATG3 TNFSF13 ANAPC11 KIF9 GSTO2 CCDC174 TRIR SLC18A2 PHC2 ZDHHC6 ALG14 STK39 NGRN CHCHD1 SLC5A10 FAM204A
UCN TMEM11 PAF1 S100A5 NTHL1 AKR7L SNHG32 ELOB RBM4B LYSMD4 SCAMP1-AS1 HMGCL ALPK3 HOXB3 STK24 TMEM238 DDX56 SH3YL1 DOK4 RPL19 NME1 ZNF587B TMEM86B MED10 KLHL35
GOT1 LMTK1 BHLHE41 GNPAT THRA SYAP1 G6PC3 SNORA3B LINC00467 KCNQ1 ALKBH2 CAMKMT CHCHD5 CDIN1 TMEM101 THOC1 SUMO1 SRA1 SRC ZC3H15 PGCKA1 C1QTNF12 PLCD3 MSRB2 SLC12A2-DT
PLPP2 SMDT1 NUDT9 CREB3L1 NDUFS8 SIRT2 COX6B1 WBP1 DNASE1L1 NLRP9 NSMCE1 MRPL14 GNL2 PLEKHJ1 DHRS3 PTGDR2 CCZ1B LOC283335 ARHGEF16 ARF5 USP6 NOL7 DNAJC2 N4BP2L2 NDUFAF8
AKR7A3 ROM1 LOC93622 EIF3K RUVBL2 LOC100507564 MRPL55 ANTKMT CHIC2 ADCY4 MUS81 ALG13 AURKAIP1 C17orf100 PYCR2 SEC62 MRPL21 TIMM10 TMEM134 MRPL53 HIGD2A NDUFB8 CIAO1 RNF113A COQ7
MZF1 CHCHD2 GUK1 BRMS1 MIEN1 SETD6 MRPL47 R3HDM4 MECR ABCC3 EIF5A MSANTD2 CDHR5 ABHD11 SNX22 EIF3M REEP6 TK1 CNNM3-DT ARRDC1 ERCC1 WASH3P ZMYM5 TMEM230 PLPP1
TMT1B SSNA1 TLCD1 ZNF805 MOCS2 TBXAS1 COASY PDZD11 LSR PCBD1 SERPINB1 RPL10 ASPSCR1 ULBP1 SELENOS EIF2D NIT2 SEM1 CLDN7 MRPL32 TKFC ZNF32 FYRD1 FSAF1 LIME1
GPX2 SNHG7 MRPL43 WDR5B PSMD12 MORF4L1 ZNF446 MKKS NUBP2 BCLAF3 RDH5 TOB2P1 DERL2 ICA1 C15orf61 COPS9 PPIE CCDC192 SRP14-DT RFFL MIR1229 CFAP68 GARS1 ZNF205 MT-CO2
TSR2 DNAJC4 C19orf53 PPP1CA ZNF207 RNF41 WDR18 RPS7 U2AF1L4 ATAD3C UCHL3 RPS3 LOC730257 DNAAF4 PWWP2B PDZD7 PPIA CDK3 LIN7B CLN6 ZCCHC8 ZNF581 SH2D3A ZNF444 LOC441124
PYCR1 SHISAL2B LIPE GABARAP LSM4 SVBP APTR CDK2AP2 MPST PCK2 SNAPC5 MTRNR2L1 POLR1G ATP2C2 TMEM35B GAS5 PEX12 BCAM MIR4641 PTS SPR GADD45GIP1 PQBP1 SBSPON ATF4
ZNF674 SUPT20H RNF126 SSBP1 RNR2 NEK8 MYH14 DYRK4 DXO TCF7L2 FLOT1 RPS9 FAAH TDRD3 PDRG1 DET1 ONECUT2 JPX OFD1 HS1BP3 BEST1 SERINC4 PPIB NDUFS4 MRPS24
TMC6 ANXA4 TSPAN31 FOXP4 PDCD6 SARS1 CRIP1 TRAPPC2L DYRK1B LOC286190 ECHDC2 YARS1 REX1BD MRRF ALDH16A1 MRPS34 VPS51 CMBL SPHK2 CEACAM19 UQCC5 CKB RPL4 CDC42EP1 ANXA11
CWC27 SFT2D1 FHIP1B LOC100507577 NOL3 PRR7 GPX4 THAP3 UBALD1 RAC1 NDUFC1 YARS2 ABHD14A CABP7 MPHOSPH6 NENF FBL PPP5C COX7A2L PPP1R12C TBX10 LOC100287290 CIDEC GRIN3B TMEM44-AS1
TMEM258 ZFAND1 PUS3 GGACT LRRFIP1 STOML1 EIF6 ARHGAP27 LAD1 SPAG4 TES SMIM5 RCN1 RPS8 MTHFD2 NRGN SLC39A5 FBRS NME1-NME2 LINC00526 GGPS1 RILP MLX SERPINE3 PHKA2-AS1
GPATCH1 ELL3 NMB TPRA1 ALG3 CST3 VWA1 LOC100506746 RPS16 RER1 ADM2 CHMP6 ING1 PIGC DRG2 ARV1 MGC16275 EIF2S2 BCL2L12 CCDC107 PSMD8 ABHD10 CLASRP INO80E MTLN
PIN4 KCNMB3 PCYT2 MGST2 LOC100133331 NEK3 MLLT6 ZNF821 CTU1 TMEM150A PRELID3A HPS1 MISP ROCK1P1 MED11 ARHGEF10L QTGAL TBCB RBM34 ACTL10 RAB11A TPT1 LDLRAD2 POP7 B3GALT6
TRIM11 ATP5MK YIPF4 ALG5 S100A6 ACOT8 TUT1 NDUFS3 COX5A FAM110A CTU2 TMEM126A TOLLIP OVCA2 SCAND1 LAMTOR3 MRFAP1L1 GTF2F2 PPIH PVT1 ZMYND19 ADRM1 KAT5 CACFD1 BCKDHA
CNPPD1 RNF220 CRACR2B LSM10 NR2F6 MUTYH PRKD2 NRARP CD58 GTF2H1 CTBP2 CEBPZ NDC80 ETS2 C15orf62 C7orf25 MED4 ODR4 PTRH2 PYM1 NPDC1 DUSP11 GNG5 EIF4E2 SNORD104
DHX34 ANXA9 NACA EGR1 SGF29 PEF1 URGCP-MRPS24 RANBP1 RSL1D1 ISY1 CHMP1B IDUA GJA9 RPS20 H2AJ ACAA1 GFPT1 PITPNA-AS1 TSGA10 LOC100508408 MRPL3 RPL34 RPS2 PFDN6 SLA2
PHYKPL PGAP3 PLEKHB1 ELOVL1 TOMM7 CRLS1 SLC25A39 ATXN7L3 MTRES1 MRPS11 RPL14 TNS2 BCAT2 AIP ETHE1 PGAP2 HMGA1P4 DEDD2 RPL23A MEA1 FAM162A LOC100507507 NUBP1 GMDS DPP7
BAIAP2L1 SNHG11 RAB17 UBE2S NDUFB4 TMEM62 CD151 CNIH4 CCNQ SNRPC UBE2J2 AIFM3 SPATA2L MYL5 LOC100630918 TMCO4 UBA2 PTPRB FAM120A2P ITPKC TMEM42 SNORA3A NDUFA1 ATP5MC2 SLC7A7
SNHG8 S100A10 PDCD2 VPS25 PROCR ZNF19 ARPC3 H1-4 PPP4C FA2H CYP2S1 TALDO1 NAXD LOC148413 DGAT1 CHTOP JUND ZFPM1 COMMD6 BAIAP2 TLNRD1 BKGD XPA TSTD1 DNM1
SLC25A25-AS1 MED7 UQCC2 UBAC2 TRAPPC3 PA2G4P4 B4GALT4 ACTMAP SFXN4 RTL8A RPL5 BOLA3 NHERF2 PMF1 NCBP2AS2 SPATA17 PSAT1 GLB1L2 CTH SLC45A3 GABPB1-IT1 TIMCC RGL3 SIRT3 CWC25
LTO1 PLRG1 RPL7A HOXC6 BCL2L1 GSK3A RCC1 KMT5C GPR35 ANKS3 CASP4 BICRA GALNT12 ABHD1 C9orf85 TMEM256 LOC100287042 GNPTG U2AF2 NUDT22 URAHP TINAGL1 CAMTA1 SESN2 SPNS2
NTPCR PNKP KITLG ZFAND5 MRPS12 DPM3 BTG1 FKRP HAX1 GMEB2 ACSL5 ABHD14A-ACY1 RPS13 PSTK CAPN5 ORC4 CDNF ATP5F1C CCNH SNX5 RPL39 SMIM20 OCIAD1 CAPNS1 NHP2
HKDC1 MAP2K3 TMEM9 SMUG1 MRPL36 STN1 CBX4 CCDC28A EXOSC9 COMMD9 TSEN15 HCG25 ZNF76 PRR5L CMTR2 LOC100134822 LINC00482 PSME3IP1 RPL13AP20 YIPF2 CCDC97 LOC100506014 MZT2A DELE1 MED30
MYRF LBX2 FUT4 SPA17 CCDC191 TRAPPC5 SH3BP2 PRXL2B TOM1L1 TXN MAP1LC3B OLMALINC NOL10 METTL27 PCBP1 TIMM50 NKAPD1 PPP3CA-DT RPP38-DT TANGO2 SEMA4G RARA RPS23 VPS29 CYB5D2
TBC1D17 PPIL3 PAK1 LOC100129104 MAFK DTWD1 VAMP8 LOC100130093 TRAPPC12 TACO1 CLK1 MRPL11 CYP3A7 TMEM243 MUC20 FAM89A B9D1 RIOX2 PRKRIP1 CNFN PFDN4 NPIPB5 UFD1 SRSF8 STX17-AS1
RAB3IP ATP5MF-PTCD1 CCER2 CTSH PPP2R3B NDUFB11 HSD17B12 ZFAND2A DQX1 DUSP14 GRN SSU72 TMEM139 SLC35H1 RING1 CATSPERZ SAPCD1 ZC2HC1C TRIB1 SAP30BP TEAD3 GTF2IRD1P1 MCCD1 C6orf47 UTP23
BRICD5 TMEM88 RPL11 RPL27 RPL12 PROSER2 CCNB1IP1 OSBPL5 SCAF1 RNF32 LOC100506083 CARS2 SUPT4H1 C3orf52 RPL37 SLC3A2 ARL4A RASGRP4 EIF3F CAPZB ZNF784 LOC100652768 PPA2 PTOV1-AS1 IWS1
MRNIP TRIM39-RPP21 LIN7C NPRL2 BCAP31 RNF167 URGCP PTPN18 GFUS PRORSD1P DNAJB11 NSMCE3 RASSF3 FIS1 RDH12 RNA28S5 MRPS35 JMJD4 SMPD2 AAMP CCDC91 COA3 RPL13AP5 SSH3 VPS37B
ZBED5-AS1 SMARCE1 CCDC43 CRIPT IQCH-AS1 USP54 ODF2L AP2S1 BZW2 ADAMTS6 ACY1 FOXP3 HYKK TARS1 CDC34 SLC37A1 TMEM208 APOBEC2 LPIN2 SLC10A5 FAM222B NUDT1 SPSB2 LOC100506114 C20orf96
AKR7A2 ERN2 BTBD18 LAMTOR4 IFRD1 GSTP1 AP3S2 SAMD12 CNBP SNORD68 CCDC137 LOC100132215 PRDX5 PRELID2 MMAB GTPBP10 UACA RPLP1 EIF2AK1 ABCG2 LYPLA2 GSTO1 ERP29 ARHGAP32 MTRNR2L8
HEXA ARHGEF39 DLG3 AK9 ACSS1 LINC00997 MIR3654 VRK2 COA6 IGFBP6 LGALS3BP HOXA-AS3 ST3GAL1 VIPR1 RPS10P7 WDR77 UBE2I COMMD7 HBEGF MED19 WDR73 C19orf47 LAMTOR2 CLCN2 MSL3B
NDUFAF3 MICOS13 EMC9 PDHA1 PDIA3 NME3 COL9A3 DUSP28 MTA3 LOC283693 SFT2D3 CPSF4 TMEM234 CAPRIN2 NSMCE4A ORC6 TRIM72 ABHD12 RPL38 PFDN1 SBDSP1 DOC2A SLC1A1 C6orf136 PTOV1
TMEM128 SNORD35B SNHG29 PRICKLE4 RPSAP9 HESX1 MT-TG APOM KMT5B SNHG17 KRT18 MRPL13 TMBIM1 EML4 LRRC46 SNORA13 PRR19 TXNL1 LOC100506679 NUDT13 LRRC75A MPPE1 GPR146 HERC2P9 ZDHHC12
H1-10 FAM91A1 LOC399900 SNORA57 CCDC50 COA4 RNF2 RTN3 DUS4L ZNF33B LIPT1
